Organism: Homo sapiens
Source: Harmonizome dataset COMPARTMENTS Curated Protein Localization Evidence Scores
Set type: cellular component
Association: protein-cellular component associations by integrating evidence from manual literature curation
Measurement: association by literature curation

Genes (7):
- COL4A6 (collagen type IV alpha 6 chain)
- COL4A4 (collagen type IV alpha 4 chain)
- COL4A3 (collagen type IV alpha 3 chain)
- COL4A2 (collagen type IV alpha 2 chain)
- COL8A1 (collagen type VIII alpha 1 chain)
- COL4A5 (collagen type IV alpha 5 chain)
- COL4A1 (collagen type IV alpha 1 chain)

Gene list: sheet-forming collagen trimer
sheet-forming collagen trimer (Gene Ontology, GO_0030935)
